frontotemporal dementia and/or amyotrophic lateral sclerosis 6
Drosophila melanogaster, Alliance of Genome Resources disease annotations

An amyotrophic lateral sclerosis that has material basis in mutation in the VCP gene on chromosome 9p13.

Identifier: DOID:0060205
Synonyms: ALS14; amyotrophic lateral sclerosis 14; amyotrophic lateral sclerosis 14, with or without frontotemporal dementia; amyotrophic lateral sclerosis 14 without frontotemporal dementia; amyotrophic lateral sclerosis type 14; amyotrophic lateral sclerosis, with or without frontotemporal dementia
Parent terms: is a Frontotemporal Dementia and/or Amyotrophic Lateral Sclerosis
Evidence codes: IEA electronic annotation

Associated genes (1):
- TER94 (Transitional endoplasmic reticulum 94): implicated, CEA (P{UAS-TER94.A229E}unspecified) PMID:32373611; CEA (P{GD9777}unspecified) PMID:32373611; CEA (P{UAS-TER94.RNAi.CDS}unspecified) PMID:32373611; 12 more | implicated via orthology, IEA based on CDC48 (Sce), VCP (Hsa)
